# polycystic kidney disease 8

Organism: Rattus norvegicus
Source: Rat Genome Database disease ontology annotations
Evidence codes: ISO sequence orthology

An autosomal dominant polycystic kidney disease that is characterized by enlarged kidneys, arterial hypertension, and kidney failure and that has material basis in heterozygous mutation in the NEK8 gene on chromosome 17q11.

Genes annotated directly (1):
- Nek8 (NIMA-related kinase 8): ISO from OMIM; ISO from ClinVar PMID:25741868

Identifier: DOID:0051081
Synonyms: PKD8
Parent terms: is a autosomal dominant polycystic kidney disease
